# ATP-dependent DNA/DNA annealing activity

Organism: Rattus norvegicus
Source: Gene Ontology annotations
Aspect: molecular function
Evidence codes: IBA biological aspect of ancestor; IEA electronic annotation; ISO sequence orthology; ISS sequence or structural similarity

An ATP-dependent activity that facilitates the formation of a complementary double-stranded DNA molecule.

Genes annotated directly (5):
- Rad54l (RAD54 like): enables, IEA; ISO
- Smarca1 (SNF2 related chromatin remodeling ATPase 1): enables, ISO
- Smarcal1 (SNF2 related chromatin remodeling annealing helicase 1): enables, ISS; IBA; IEA; ISO
- Tp53 (tumor protein p53): enables, ISS; ISO
- Zranb3 (zinc finger RANBP2-type containing 3): enables, ISO

Identifier: GO:0036310
Synonyms: nucleoside-triphosphatase activity involved in DNA annealing
Parent terms: is a ATP-dependent activity, acting on DNA; is a DNA/DNA annealing activity
